# intellectual disability-severe speech delay-mild dysmorphism syndrome

Organism: Caenorhabditis elegans
Source: Alliance of Genome Resources disease annotations
Evidence codes: IEA electronic annotation

A syndromic intellectual disability characterized by global developmental delay with moderate to severe speech delay, dysmorphic craniofacial features, and gross motor skill delays that particularly affects expressive speech that has material basis in heterozygous mutation in the FOXP1 gene on chromosome 3p13.

Associated genes (1):
- fkh-7 (Fork-head domain-containing protein): implicated via orthology, IEA based on FOXP1 (Hsa)

Identifier: DOID:0111331
Synonyms: FOXP1 haploinsufficiency; FOXP1-RELATED CONDITION; FOXP1-Related Neurodevelopmental Disorder; FOXP1 syndrome; IDDLA; intellectual developmental disorder with language impairment and with or without autistic features
Parent terms: is a autosomal dominant disease; is a syndromic intellectual disability; is a autistic disorder; is a Language Development Disorders
